MP:0005087 decreased acute inflammation
Mus musculus, Enrichr library MGI Mammalian Phenotype 2017

Set type: genes associated with a phenotype

Genes (22):
Itgb2 Ggt5 Ptgir Cd1d1 Creb3l3 Tradd Tlr4 B4galt1 Adora3 Cd44 Lta4h Il1b Hpse Alox5 Pla2g5 Irak4 Ptk2b Alox5ap Ccr2 Spp1 Tslp Btk
